# PMC5355058-oncotarget-08-12820-s008.xlsx-Comparison TCGA N1xCRC GEO-TCGA Genes In Common With N1xCRC DM Network Genes 122 DMPK

Organism: Homo sapiens
Source: Enrichr library Rummagene kinases
Set type: gene sets mined from supplementary tables of open-access papers
Resource: https://rummagene.com/

Genes (124):
ACADS, AKAP12, ALDH1A3, ANXA2, ANXA2P2, ARHGEF4, ASXL1, BMP4, BNIP3, CA9, CDH2, CDK5R1, CHFR, CLDN4, CNR1, CSNK2B, CTBP1, CXCL1, CXCL2, CXCL3, CYP1B1, DAPK3, DAXX, DUSP5, DUSP6,
EFEMP1, EGFR, ENC1, EPHA4, EPHB3, EPHB4, EPHB6, ETS1, F11R, FABP5, FABP5P3, FSCN1, FZD10, GATA4, GATA5, GLI3, GNAS, GPT2, GRK3, HHIP, HK2, HOXA3, HOXA5, HPGD, IGF2,
IGFBP3, ITGB1, ITGB4, ITPKB, KCNA1, KIAA1217, KLF6, KRT7, LAMP1, LDB1, LPXN, MACROH2A1, MAL2, MFN2, MMP9, NFKBIA, NKX2-3, NOTCH1, NR2F2, NRCAM, NRG1, NRN1, ODC1, PARD6B, PDE4B,
PDE6B, PDGFA, PDGFB, PDK1, PHF1, PITX2, PKD1, PODXL2, PRKAR1B, PRKCB, PRPF8, RALBP1, RBL2, RBM38, RORA, RPTOR, RUNX3, SFN, SFRP1, SFRP2, SFRP5, SIGIRR, SIM2, SLC25A3, SLC40A1,
SLC7A5, SMAD6, SMAD7, SOCS3, SOX17, SOX2, SOX5, SQSTM1, STK38L, TBX5, TBXT, TFAP2A, TGIF1, TIAM1, TIMP2, TP73, TSC2, TSLP, ULK1, VCAN, VEGFC, WSB1, WWTR1, ZEB2

Study: PMC5355058
